electron transport chain
Gallus gallus, Gene Ontology annotations

A process in which a series of electron carriers operate together to transfer electrons from donors to any of several different terminal electron acceptors.

Identifier: GO:0022900
Parent terms: is a generation of precursor metabolites and energy
Child terms with annotated genes: respiratory electron transport chain (64); P450-containing electron transport chain (3)
Aspect: biological process
Evidence codes: IBA biological aspect of ancestor; IEA electronic annotation

Genes annotated directly (3):
- FDX1 (ferredoxin 1): involved in, IBA
- FDX1B (ferredoxin 1B): involved in, IBA
- LOC107050964 (adrenodoxin-like protein, mitochondrial): involved in, IBA

Genes annotated directly: involved in, IEA (8):
- CYTB (cytochrome b)
- NDOR1 (NADPH dependent diflavin oxidoreductase 1)
- SDHA (succinate dehydrogenase complex flavoprotein subunit A)
- ETFDH (electron transfer flavoprotein dehydrogenase)
- ENOX2 (ecto-NOX disulfide-thiol exchanger 2)
- NDUFB3 (NADH:ubiquinone oxidoreductase subunit B3)
- NDUFS4 (NADH:ubiquinone oxidoreductase subunit S4)
- MT-CO2

Further genes annotated to more specific terms (58):
UQCR10, MT-ND4L, NDUFS8, NDUFA10, NDUFA5, MT-ND5, MT-ND6, VPS54, A0A8V0YFA0, CYCS, COX5A, NDUFB6, ND2, MT-ND4, NDUFB9, MT-ND2, UQCRHL, SDHD, COX7C, AIFM2, NDUFC2, NDUFB8, NDUFA11, COX6A1, A0A3Q3AUQ1,
SDHB, NDUFS6, COX8A, MT-CYB, ND5, MT-ND1, NDUFS7, PM20D1, NDUFS1, COX4I1, COX7B, NDUFS2, A0A8V0ZUL9, MT-CO3, NDUFB2, NDUFV3, A0A1L1RQ94, UQCRB, COX6C, COX7A2, NDUFS3, NDUFA8, MT-CO1, UQCR11, COX1,
MT-ND3, UQCRFS1, NDUFV2, UQCRQ, COX5B, NDUFV1, SDHC, COX7A2L
